Relations of Homo sapiens RPL36AP37 in curated interaction databases, through Pathway Commons

RPL36AP37 interacts with BRD7 (BioGRID) [PMID 30940648]; CAND1 (BioGRID) [PMID 21145461]; COPS5 (BioGRID) [PMID 21145461]; COPS6 (BioGRID) [PMID 21145461]; CUL1 (BioGRID) [PMID 21145461]; CUL2 (BioGRID) [PMID 21145461]; CUL3 (BioGRID) [PMID 21145461]; CUL4B (BioGRID) [PMID 21145461]; CUL5 (BioGRID) [PMID 21145461]; DCUN1D1 (BioGRID) [PMID 21145461]; NEDD8 (BioGRID) [PMID 21145461].